Organism: Homo sapiens
Source: Enrichr library Rare Diseases AutoRIF ARCHS4 Predictions
Set type: genes associated with a disease
Resource: https://amp.pharm.mssm.edu/geneshot/

Genes (200):
MS4A4A NRROS SPI1 NCKAP1L PPM1M RELT ASAH1 ARHGAP31 ADA2 ITGAX CXCL16 ADORA3 TNFRSF14 IFI30 MGAT1 HCK PLEKHO2 CTSZ CORO7 RHOG SLC8B1 GRN SLCO2B1 CAPG GRAMD4
CYTH4 GCM2 TOM1 CYBB METRNL HK3 SLC17A5 HLA-DRB1 SLC43A2 SLC15A3 TREM2 MAFB PLEKHM2 GM2A PAX1 PLXND1 CTSB TNS3 SLC49A3 ITGAM PIK3R5 EMILIN2 PNPLA6 USF2 SH3BP1
RPS6KA1 CYP27A1 ACP2 FOLR2 C1QC LGALS9 KCNAB2 EFHD2 TRPM2 CST3 EPB41L3 MAN2B1 ARRB2 AIF1 ADAP2 CHST11 C1QA MYO9B LILRB4 ARHGAP4 NPC2 LHFPL2 GAK TFEB ARPC1B
MAP3K11 CLCN7 NCF2 C3AR1 VSIG4 RNASE1 HLA-A FUCA1 CD84 CTSA FCGRT GAS7 PRSS36 IFNGR2 GBA1 TCIRG1 ARSA ARAP1 ACP5 TGFB1 TSPO NUCB1 HEXB ABR PSAP
MITF FTL EHBP1L1 MMP9 SIGLEC9 PKD2L1 TPP1 STXBP2 CSF1R TNFSF13 PMEL MLANA NR1H3 SYK OGFR CD163 TYROBP WDR81 MRC1 SH3TC1 APOBR CREG1 HMOX1 AP1B1 NCF4
TRPV2 FERMT3 NINJ1 M6PR PRKCD CD14 FPR3 FAM20C GAA SLC36A1 FURIN SIGLEC1 ABHD12 ATP6V1B2 SQOR CCR1 RAB20 C5AR1 STAB1 KCNK13 ZBED10P CD86 THEMIS2 IRF5 PLCB2
OSCAR CD4 TPCN1 LGMN LILRB5 TYMP LAMP1 LAPTM5 SLAMF8 AOAH LRRC25 RIN3 AMDHD2 CD68 TMEM127 TNFRSF1B CASR GNAI2 TWF2 STAT6 ANXA11 TBXAS1 FCER1G RXRA GPX1
UNC93B1 SLC7A7 SLC37A2 LRRC61 NPL HEXA CH507-9B2.1 ABCD1 CYBA RAB5C PILRA SIRPA CMKLR1 ENG PTPN6 DPP7 HPS1 TMEM51 KIAA0930 TMBIM1 CTSD NAGA RAB7B KCNQ1 PACSIN2

Gene set: Dysosteosclerosis
